Organism: Homo sapiens
Source: Harmonizome dataset HPO Gene-Disease Associations
Set type: phenotype
Association: gene-phenotype associations by mapping disease genes to disease phenotypes
Measurement: association by data aggregation

Genes (521):
A2ML1, ABCA12, ABCB6, ABCC9, ABCD3, ABCD4, ACOX1, ACTB, ACTG1, ACY1, ADAMTS10, ADAMTS2, ADAMTSL2, ADK, AGA, AGL, AGPAT2, AHDC1, AKT1, AKT3, ALDH18A1, ALG1, ALMS1, ALPL, ALX1,
ALX3, ALX4, AMER1, ANK1, ANKH, ANKRD11, ANTXR1, AP1S2, ARHGAP31, ARID1B, ARNT2, ARVCF, ARX, ASXL1, ATOH7, ATP6V0A2, ATR, ATRX, ATXN3, AVP, B3GALNT2, B3GALT6, B3GAT3, B3GLCT, B4GALT7,
B9D1, B9D2, BANF1, BCOR, BCR, BEST1, BLNK, BMP2, BMP4, BMPER, BPNT2, BRAF, BRCA2, BRIP1, BSCL2, BUB1B, C12orf57, CANT1, CASK, CAV1, CBL, CC2D2A, CCBE1, CCDC22, CCND2,
CD79A, CD79B, CDK5RAP2, CDKL5, CDKN1C, CDON, CEP290, CEP57, CHD7, CHL1, CHN1, CHRNA1, CHRND, CHRNG, CHST14, CHST3, CITED2, CLP1, CNTN1, CNTN4, COL11A1, COL11A2, COL1A1, COL27A1, COL2A1,
COL3A1, COLEC11, COMT, COX7B, CRBN, CREBBP, CRKL, CRPPA, CRTAP, CRYAA, CSPP1, CTLA4, CTNND2, CTSK, DCHS1, DDR2, DDX59, DHCR7, DIS3L2, DNM1L, DNMT3B, DOCK6, DOK7, DPM1, DPM2,
DPYD, DYRK1A, EBP, EDA, EFEMP2, EFNB1, EHMT1, EIF2AK3, ELN, EPG5, EPHX1, ERCC1, ERCC2, ERCC3, ERCC4, ERCC6, ERF, ESCO2, EVC, EZH2, FAM111A, FAM20C, FANCA, FANCB, FANCC,
FANCD2, FANCE, FANCF, FANCG, FANCI, FANCL, FANCM, FAT4, FBLN5, FBN1, FBXO31, FGD1, FGF10, FGF20, FGF3, FGFR1, FGFR2, FGFR3, FH, FIG4, FKRP, FKTN, FLII, FLNA, FLNB,
FMR1, FOS, FOXC1, FOXE3, FOXL2, FRAS1, FREM1, FREM2, FUCA1, GABRD, GATA2, GATA4, GATA5, GATA6, GBA1, GDF1, GDF3, GDF6, GHR, GJA1, GJA5, GK, GLB1, GLE1, GLI2,
GLI3, GNE, GP1BB, GPC3, GPC4, GRIA3, GRIP1, GSC, H19, HBA1, HBA2, HCCS, HDAC4, HDAC6, HDAC8, HHAT, HIRA, HLA-DPB1, HMGA2, HMGB3, HMX1, HRAS, HSD17B4, HSPG2, HYLS1,
IFT122, IFT43, IGHM, IGLL1, IKBKG, IL11RA, IL1RAPL1, INPPL1, INSR, IRX5, ITCH, ITGA8, JAG1, KANSL1, KAT6B, KCNAB2, KCNJ1, KCNJ2, KCNJ8, KCNQ1OT1, KCTD1, KDM5C, KIF11, KIF7, KIFBP,
KMT2A, KRAS, LBR, LEMD3, LETM1, LIG4, LMNA, LRP2, LRP4, LRP5, LRPPRC, LRRC8A, LTBP4, MAFB, MAN1B1, MAP2K1, MAP2K2, MAPK1, MASP1, MECP2, MED12, MEF2C, MEGF8, MEIS2, MFRP,
MID1, MIPOL1, MKS1, MMP2, MOCS1, MOCS2, MSX2, MT-CO1, MT-CO2, MT-CO3, MT-ND1, MT-ND4, MT-ND5, MT-ND6, MT-TF, MT-TH, MT-TL1, MT-TQ, MT-TS1, MT-TS2, MT-TW, MYD88, MYH3, NAA10, NBAS,
NDE1, NDP, NELFA, NF1, NFIX, NHS, NIN, NIPBL, NKX2-5, NOTCH2, NRAS, NSD1, NSD2, NSUN2, OCRL, OFD1, OPHN1, OTX2, P3H1, PAFAH1B1, PALB2, PAX2, PAX3, PDE4D, PDE6D,
PDHX, PEPD, PEX1, PEX10, PEX11B, PEX12, PEX13, PEX14, PEX16, PEX19, PEX2, PEX26, PEX3, PEX5, PEX6, PGAP3, PHF6, PHGDH, PIEZO2, PIGL, PIGO, PIGV, PIK3CA, PIK3R1, PIK3R2,
PITX2, PLEC, PLOD3, POC1A, POLD1, POLR1C, POLR1D, POMGNT1, POMGNT2, POMK, POMT1, POMT2, POR, PORCN, POU1F1, PQBP1, PRDM16, PRKAR1A, PROKR2, PRRX1, PRTN3, PSAT1, PSMB8, PTCH1, PTCH2,
PTDSS1, PTEN, PTH1R, PTPN11, PTPN22, PXDN, PYCR1, QARS, RAB18, RAB23, RAB3GAP1, RAB3GAP2, RAB40AL, RAD51C, RAF1, RAI1, RAPSN, RARB, RARS2, RAX, RB1, RBBP8, RBM10, RECQL4, RET,
RIPK4, RIT1, RMRP, RNU4ATAC, ROR2, RPGRIP1, RPGRIP1L, RPL35A, RPS19, RPS6KA3, RUNX2, SALL4, SCARF2, SEC23A, SEMA3E, SEMA5A, SEPTIN9, SERPINH1, SETBP1, SH2B1, SH3BP2, SH3PXD2B, SHANK3, SHH, SHOC2,
SIM1, SIX3, SIX6, SKI, SKIC2, SKIC3, SLC12A6, SLC16A2, SLC26A2, SLC29A3, SLC2A10, SLC38A8, SLC39A13, SLC9A6, SLX4, SMAD3, SMAD4, SMOC1, SMS, SNAP29, SOS1, SOST, SOX2, SOX9, SP7,
SPART, SPINT2, SPRED1, SRCAP, SRD5A3, STAMBP, STAT3, STIM1, STRA6, STRADA, SUFU, TAFAZZIN, TBC1D20, TBCE, TBX1, TBX15, TBX2, TBX4, TCF12, TCF3, TCF4, TCOF1, TCTN2, TCTN3, TENM3,
TFAP2A, TFAP2B, TGFB1, TGFB2, TGFB3, TGFBR1, TGFBR2, TGIF1, THOC6, THRB, TMCO1, TMEM216, TMEM231, TMEM237, TMEM67, TRAPPC9, TRIM37, TTI2, TUBB, TUBGCP6, TWIST1, UBE2A, UBE3A, UBE3B, UFD1,
UMPS, USB1, VSX1, VSX2, WASHC5, WDPCP, WDR19, WDR35, WNT3, WNT5A, XYLT1, YAP1, YWHAE, ZBTB18, ZBTB20, ZBTB24, ZEB2, ZFPM2, ZIC2, ZMPSTE24, ZSWIM6

Gene list: abnormality of the orbital region
Link: http://compbio.charite.de/hpoweb/showterm?id=HP:0000315
